Gene set: MP_THIN_VENTRICULAR_WALL
Species: Mus musculus
Database: MSigDB 2026.2.Mm, Mammalian Phenotype Ontology
Description: decreased depth of the cardiac wall of the heart ventricles
Exact source: MP:0000280

Members (131):
- 3425401B19Rik (RIKEN cDNA 3425401B19 gene)
- Aars1 (alanyl-tRNA synthetase 1)
- Ace2 (angiotensin converting enzyme 2)
- Acsm1 (acyl-CoA synthetase medium-chain family member 1)
- Actn2 (actinin alpha 2)
- Adgrg6 (adhesion G protein-coupled receptor G6)
- Adtrp (androgen dependent TFPI regulating protein)
- Agtr2 (angiotensin II receptor, type 2)
- Ankle2 (ankyrin repeat and LEM domain containing 2)
- Anks1 (ankyrin repeat and SAM domain containing 1)
- Atg13 (autophagy related 13)
- Baiap2 (brain-specific angiogenesis inhibitor 1-associated protein 2)
- Bcl6 (B cell leukemia/lymphoma 6)
- Bicra (BRD4 interacting chromatin remodeling complex associated protein)
- Blvrb (biliverdin reductase B)
- Bmp10 (bone morphogenetic protein 10)
- Calr (calreticulin)
- Capn2 (calpain 2)
- Cav1 (caveolin 1, caveolae protein)
- Cdc42ep1 (CDC42 effector protein 1)
- Cdk13 (cyclin dependent kinase 13)
- Cert1 (ceramide transporter 1)
- Chd7 (chromodomain helicase DNA binding protein 7)
- Chfr (checkpoint with forkhead and ring finger domains)
- Cnot6l (CCR4-NOT transcription complex, subunit 6-like)
- Crk (Crk proto-oncogene, adaptor protein)
- Ctcf (CCCTC-binding factor)
- Defb43 (defensin beta 43)
- Dlc1 (deleted in liver cancer 1)
- Eif4h (eukaryotic translation initiation factor 4H)
- Eloa (elongin A)
- Emc10 (ER membrane protein complex subunit 10)
- Ep300 (E1A binding protein p300)
- Erbb2 (erb-b2 receptor tyrosine kinase 2)
- Fbxo22 (F-box protein 22)
- Fendrr (Foxf1 adjacent non-coding developmental regulatory RNA)
- Fgf16 (fibroblast growth factor 16)
- Fgfr2 (fibroblast growth factor receptor 2)
- Fkbp1a (FK506 binding protein 1a)
- Gab1 (growth factor receptor bound protein 2-associated protein 1)
- Gata4 (GATA binding protein 4)
- Gata5 (GATA binding protein 5)
- Gja1 (gap junction protein, alpha 1)
- Grhl2 (grainyhead like transcription factor 2)
- Grk2 (G protein-coupled receptor kinase 2)
- Gys1 (glycogen synthase 1, muscle)
- Hand1 (heart and neural crest derivatives expressed 1)
- Hdac7 (histone deacetylase 7)
- Hexim1 (hexamethylene bis-acetamide inducible 1)
- Hey2 (hairy/enhancer-of-split related with YRPW motif 2)
- Hhex (hematopoietically expressed homeobox)
- Hilpda (hypoxia inducible lipid droplet associated)
- Hoxa13 (homeobox A13)
- Hoxb4 (homeobox B4)
- Hspb7 (heat shock protein family B (small) member 7)
- Ighmbp2 (immunoglobulin mu DNA binding protein 2)
- Il6 (interleukin 6)
- Il6st (interleukin 6 signal transducer)
- Itpa (inosine triphosphatase (nucleoside triphosphate pyrophosphatase))
- Jun (Jun proto-oncogene, AP-1 transcription factor subunit)
- Kdm6a (lysine (K)-specific demethylase 6A)
- Klk1 (kallikrein 1)
- Kras (Kras proto-oncogene, GTPase)
- Ldb3 (LIM domain binding 3)
- Lemd2 (LEM domain containing 2)
- Lmod2 (leiomodin 2 (cardiac))
- Lpo (lactoperoxidase)
- Med1 (mediator complex subunit 1)
- Med24 (mediator complex subunit 24)
- Mef2c (myocyte enhancer factor 2C)
- Men1 (multiple endocrine neoplasia 1)
- Mospd3 (motile sperm domain containing 3)
- Mrgprd (MAS-related GPR, member D)
- Msx3 (msh homeobox 3)
- Myh10 (myosin, heavy polypeptide 10, non-muscle)
- Myh11 (myosin, heavy polypeptide 11, smooth muscle)
- Myh6 (myosin, heavy polypeptide 6, cardiac muscle, alpha)
- Ncoa6 (nuclear receptor coactivator 6)
- Ncor2 (nuclear receptor co-repressor 2)
- Nfat5 (nuclear factor of activated T cells 5)
- Nkx2-5 (NK2 homeobox 5)
- Nos3 (nitric oxide synthase 3, endothelial cell)
- Nrg1 (neuregulin 1)
- Pak4 (p21 (RAC1) activated kinase 4)
- Pax3 (paired box 3)
- Pdcd1 (programmed cell death 1)
- Pdlim3 (PDZ and LIM domain 3)
- Pfkfb2 (6-phosphofructo-2-kinase/fructose-2,6-biphosphatase 2)
- Phc1 (polyhomeotic 1)
- Plod2 (procollagen lysine, 2-oxoglutarate 5-dioxygenase 2)
- Plvap (plasmalemma vesicle associated protein)
- Pmm2 (phosphomannomutase 2)
- Pparg (peroxisome proliferator activated receptor gamma)
- Ppp1r13l (protein phosphatase 1, regulatory subunit 13 like)
- Ppp3r1 (protein phosphatase 3, regulatory subunit B, alpha isoform (calcineurin B, type I))
- Prex2 (phosphatidylinositol-3,4,5-trisphosphate-dependent Rac exchange factor 2)
- Ptcd2 (pentatricopeptide repeat domain 2)
- Ptpn11 (protein tyrosine phosphatase, non-receptor type 11)
- Rb1cc1 (RB1-inducible coiled-coil 1)
- Rbm20 (RNA binding motif protein 20)
- Rheb (Ras homolog enriched in brain)
- Rxra (retinoid X receptor alpha)
- Scmh1 (Scm polycomb group homolog 1)
- Scube3 (signal peptide, CUB domain, EGF-like 3)
- Serac1 (serine active site containing 1)
- Shc1 (src homology 2 domain-containing transforming protein C1)
- Shroom3 (shroom family member 3)
- Slc30a7 (solute carrier family 30 (zinc transporter), member 7)
- Slc6a6 (solute carrier family 6 (neurotransmitter transporter, taurine), member 6)
- Slc8a1 (solute carrier family 8 (sodium/calcium exchanger), member 1)
- Smad7 (SMAD family member 7)
- Smarcd3 (SWI/SNF related BAF chromatin remodeling complex subunit D3)
- Sod2 (superoxide dismutase 2, mitochondrial)
- Speg (SPEG complex locus)
- Srsf5 (serine and arginine-rich splicing factor 5)
- Synm (synemin, intermediate filament protein)
- Tab1 (TGF-beta activated kinase 1/MAP3K7 binding protein 1)
- Tbx20 (T-box 20)
- Tead1 (TEA domain family member 1)
- Tnni3k (TNNI3 interacting kinase)
- Trim54 (tripartite motif-containing 54)
- Txnrd2 (thioredoxin reductase 2)
- Vegfa (vascular endothelial growth factor A)
- Wdfy3 (WD repeat and FYVE domain containing 3)
- Xbp1 (X-box binding protein 1)
- Ywhae (tyrosine 3-monooxygenase/tryptophan 5-monooxygenase activation protein, epsilon polypeptide)
- Zdhhc16 (zinc finger, DHHC domain containing 16)
- Zfpm2 (zinc finger protein, multitype 2)
- Zmpste24 (zinc metallopeptidase, STE24)
- Zmym6 (zinc finger, MYM-type 6)
- Zswim8 (zinc finger SWIM-type containing 8)
